Organism: Mus musculus
Source: Alliance of Genome Resources disease annotations
Evidence codes: IEA electronic annotation

Associated genes (2):
- Pxk (PX domain containing serine/threonine kinase): implicated via orthology, IEA based on CG8726 (Dme)
- Snx16 (sorting nexin 16): implicated via orthology, IEA based on Snx16 (Dme)

Disease: polycythemia due to hypoxia
Identifier: DOID:2835
Parent terms: is a acquired polycythemia
